Organism: Caenorhabditis elegans
Source: WormEnrichr library GO Biological Process AutoRIF Predicted zscore
Set type: genes predicted for the term from their co-expression with genes already linked to it

Genes (200):
lin-17, unc-53, mfsd-6, qui-1, xbx-5, egl-8, pry-1, klp-4, jnk-1, kcc-2, B0198.3, tub-2, tpa-1, nhr-88, sma-9, R04E5.8, dmsr-8, vab-1, twk-2, H10E21.5, arcp-1, trp-2, F26F12.3, mgl-2, unc-73,
gpb-1, miz-1, plx-2, unc-77, unc-104, camt-1, aex-3, F54G2.1, unc-10, C34F6.10, dep-1, F39C12.1, unc-41, ptl-1, rgs-6, gap-1, egl-2, hda-4, cfi-1, C03H5.6, dop-5, kvs-3, gpcp-1, ctbp-1, cest-19,
lev-10, syd-1, ldb-1, egl-19, ckr-2, rpm-1, rbc-2, mig-39, par-1, akap-1, zag-1, che-3, toe-4, rimb-1, unc-7, nep-11, mca-3, unc-18, unc-36, dnbp-1, rhgf-1, vps-50, pde-4, dgk-3, unc-80,
unc-31, rpi-2, T28D6.5, bam-2, plc-1, lrk-1, lin-59, unc-44, lin-2, dyn-1, tol-1, K05F1.6, gbb-1, wdfy-3, T28D6.4, Y64G10A.7, jac-1, max-1, Y50D7A.8, unc-103, cbp-1, unc-51, shn-1, ptp-1, F54C8.6,
nca-2, let-526, lad-2, K09F5.6, fmil-1, dip-2, egl-27, grk-2, fln-2, spc-1, cpna-5, unc-70, mpz-1, zoo-1, frm-8, sipa-1, ptp-3, unc-79, din-1, zfp-1, jph-1, ilcr-1, trk-1, mig-38, scd-1,
plx-1, marc-5, rbf-1, slo-1, F28E10.1, daf-3, frm-3, Y39G10AR.11, ser-3, sup-37, dgk-5, olrn-1, F10E7.9, egl-10, cdh-1, cla-1, unc-49, W03G11.4, myrf-2, tom-1, C24A8.6, ten-1, daf-5, bug-1, Y43F8C.3,
T04C9.1, cst-2, pde-1, pdfr-1, madd-2, F28C1.3, jip-1, gfrl-1, tbc-8, hif-1, rpy-1, apa-2, F32B5.7, unc-9, mdt-15, dpy-21, abts-3, frm-7, gpa-7, mgl-3, magi-1, aat-3, pac-1, unc-16, nrx-1,
ida-1, unc-33, lst-6, cls-3, unc-14, zfh-2, nlr-1, nsy-1, M02E1.1, pitp-1, mnk-1, lin-14, syg-1, kpc-1, unc-13, twk-39, DH11.5, gei-8, unc-2, rbc-1, set-16, Y54G2A.26, daf-8, unc-26, dgk-1

Gene list: positive regulation of cellular biosynthetic process (GO:0031328)
